lysosomal lumen pH elevation
Macaca mulatta, Gene Ontology annotations

Any process that increases the pH of the lysosomal lumen, corresponding to a decrease in hydrogen ion concentration.

Identifier: GO:0035752
Synonyms: lysosome pH elevation
Parent terms: is a intracellular pH elevation
Aspect: biological process
Evidence codes: IBA biological aspect of ancestor; IEA electronic annotation

Genes annotated directly (1):
- CLN3 (CLN3 lysosomal/endosomal transmembrane protein, battenin): involved in, IBA; IEA

Genes annotated directly: involved in, IEA (4):
OCA2, SLC45A2, SLC7A11, TMEM175
